Gene class: Tissue expression cluster 21: Testis - Mixed function
Species: Homo sapiens
Database: Human Protein Atlas

Genes (161):
ASXL3 OGFOD2 ZNF10 IPO4 PHF13 SLC45A4 GSTO2 KIAA0753 RETREG3 SALL4 C19orf44 BCL2L14 BEND3 CHKB IQCC RANGRF DNAL4 ANKRD16 CHKA MAGEB17 PHF21B XRRA1 GOLGA8M KIZ HHIPL2
DRC4 TRIM40 FSIP2 TBL2 LARP1B EFCAB13 ZNF311 GOLGA8T TSPYL5 ALMS1 HSFX1 RGPD5 ZNF676 SACK1F XKR9 GATA5 ZSCAN31 PRKD1 SPACA3 ANGEL1 SLF2 CTAGE4 BAHD1 CRACD ZNF546
ZKSCAN7 DNMT3B TMPRSS7 CHST3 AKAP19 LRRIQ4 GLG1 RPS4Y2 IQCE CCNO DXO CLHC1 AP4M1 ZNF599 ATP7B SPATA7 POU2AF2 PLA2G6 NECTIN3 CLMN TRIM74 NPIPB15 TRBV7-1 PRPF40B AQP5
POLL PRSS41 ZNF177 ZNF846 CCDC61 IFT140 C13orf46 WDR90 RAB40A NBPF4 TTC6 C20orf96 IFT81 SFMBT1 LMNTD2 PDILT GOLGA8H TENT5C PDXDC1 DHX57 BRD8 PER2 SELENOS DAZ2 COG8
USP30 DALRD3 POTEI HSFX2 CCDC110 CTNS ZNF559 TIGD7 ZSCAN21 NPHP4 SAMD13 GAGE10 GPR63 YLPM1 PRPH ZNF683 SPATA6 XKR6 SYCE1L AGAP5 POTEH SLC52A3 DBF4B CEP70 CLBA1
ZNF239 DNAH14 ANKRD62 TMEM234 LZTFL1 FSIP1 DHX32 SH2D7 TTC39A DNAJC4 SWI5 ZNF709 CLCN2 ZDHHC23 RNF214 MFSD6L ENSG00000206549 NBR1 EVX2 SPECC1L IQGAP2 ZNF334 FARP2 GOLGA6L10 C17orf113
PPP1R36 MACROH2A2 EEF1AKMT4 POTEM STK36 SPACA5 ZNF607 ZDHHC1 ZNF446 CHRNA5 PJVK
